Disease: primary pigmented nodular adrenocortical disease 1
Species: Caenorhabditis elegans
Database: Alliance of Genome Resources disease annotations
Description: A primary pigmented nodular adrenocortical disease that has material basis in heterozygous mutation in the PRKAR1A gene on chromosome 17q24.2.
Identifier: DOID:0070546
Synonyms: adrenal Cushing syndrome, due to PPNAD1; Adrenocortical Nodular Dysplasia, Primary; Pigmented Micronodular Adrenocortical Disease, Primary, 1; PPNAD1
Parent terms: is a autosomal dominant disease; is a primary pigmented nodular adrenocortical disease
Evidence codes: IEA electronic annotation

Associated genes (1):
- kin-2 (cAMP-dependent protein kinase regulatory subunit): implicated via orthology, IEA based on PRKAR1A (Hsa)
